# positive regulation of blood pressure

Organism: Xenopus tropicalis
Source: Gene Ontology annotations
Aspect: biological process
Evidence codes: IBA biological aspect of ancestor; ISS sequence or structural similarity

Any process in which the force of blood traveling through the circulatory system is increased.

Genes annotated directly (1):
- id2 (inhibitor of DNA binding 2): acts upstream of or within, ISS

Genes annotated directly: involved in, IBA (4):
glp1r, npff, tac3, tbxa2r

Further genes annotated to more specific terms (1):
ace

Identifier: GO:0045777
Synonyms: up regulation of blood pressure; up-regulation of blood pressure; upregulation of blood pressure
Parent terms: is a regulation of blood pressure
Child terms with annotated genes: positive regulation of systemic arterial blood pressure (1)
